LRRC15 (Homo sapiens): relations recorded in curated interaction databases

LRRC15 interacts with ANXA5 (IntAct/BioGRID) [PMID 26186194, 28514442, 33961781]; ANXA9 (BioGRID) [PMID 33961781]; ATG101 (BioGRID) [PMID 33961781]; B3GALNT1 (IntAct/BioGRID) [PMID 26186194, 28514442, 33961781]; BHLHE23 (BioGRID) [PMID 33961781]; BLOC1S5 (BioGRID) [PMID 33961781]; BTC (BioGRID) [PMID 33961781]; C1GALT1 (IntAct/BioGRID) [PMID 28514442, 33961781]; C1R (IntAct/BioGRID) [PMID 28514442]; CACNB3 (BioGRID) [PMID 33961781]; CACUL1 (BioGRID) [PMID 33961781]; CAPZA2 (BioGRID) [PMID 33961781]; CBR4 (BioGRID) [PMID 33961781]; CD99L2 (BioGRID) [PMID 33961781]; CFAP210 (IntAct/BioGRID) [PMID 28514442, 33961781]; CHST9 (BioGRID) [PMID 33961781]; CLEC11A (IntAct/BioGRID) [PMID 28514442, 33961781]; COASY (IntAct/BioGRID) [PMID 26186194, 28514442]; CPLX3 (IntAct/BioGRID) [PMID 28514442, 33961781]; CSGALNACT1 (BioGRID) [PMID 33961781]; CXorf66 (BioGRID) [PMID 33961781]; DDIT4L (IntAct/BioGRID) [PMID 28514442, 33961781]; DFFB (IntAct/BioGRID) [PMID 28514442, 33961781]; DGKZ (BioGRID) [PMID 33961781]; DHRS12 (BioGRID) [PMID 33961781].
LRRC15 interacts with DKK2 (BioGRID) [PMID 33961781]; DNASE1L1 (BioGRID) [PMID 26186194]; DOLPP1 (IntAct/BioGRID) [PMID 26186194, 28514442, 33961781]; DRD3 (BioGRID) [PMID 33961781]; DTNBP1 (BioGRID) [PMID 33961781]; DUSP14 (BioGRID) [PMID 33961781]; ELMOD1 (IntAct/BioGRID) [PMID 26186194, 28514442, 33961781]; ESR2 (BioGRID) [PMID 29509190]; EZH2 (BioGRID) [PMID 27634302]; F11R (BioGRID) [PMID 33961781]; FBXL4 (IntAct/BioGRID) [PMID 28514442, 33961781]; FBXO3 (BioGRID) [PMID 33961781]; FMOD (IntAct/BioGRID) [PMID 28514442]; FNTB (BioGRID) [PMID 33961781]; FOS (BioGRID) [PMID 33961781]; FOXN3 (BioGRID) [PMID 33961781]; FOXP2 (IntAct/BioGRID) [PMID 28514442]; FSTL1 (BioGRID) [PMID 33961781]; GABARAP (IntAct) [PMID 20562859]; GABARAPL2 (IntAct) [PMID 20562859]; GABRE (BioGRID) [PMID 33961781]; GATD3 (BioGRID) [PMID 33961781]; GDF5 (IntAct/BioGRID) [PMID 28514442, 33961781]; GEMIN7 (BioGRID) [PMID 33961781]; GPBP1 (IntAct/BioGRID) [PMID 28514442, 33961781].
LRRC15 interacts with GPR108 (BioGRID) [PMID 33961781]; GSC (IntAct/BioGRID) [PMID 28514442, 33961781]; HEATR1 (IntAct/BioGRID) [PMID 28514442, 33961781]; HEPN1 (BioGRID) [PMID 33961781]; IL31RA (IntAct/BioGRID) [PMID 28514442, 33961781]; IQUB (BioGRID) [PMID 33961781]; ISCA2 (BioGRID) [PMID 33961781]; ITGAD (BioGRID) [PMID 33961781]; KDELR2 (BioGRID) [PMID 33961781]; KHDRBS2 (BioGRID) [PMID 17643375]; KIF3A (IntAct/BioGRID) [PMID 28514442, 33961781]; LACC1 (IntAct/BioGRID) [PMID 26186194, 27478939, 28514442, 33961781]; LRCH1 (BioGRID) [PMID 33961781]; MACROD1 (BioGRID) [PMID 33961781]; MAPK9 (IntAct/BioGRID) [PMID 26186194, 28514442, 33961781]; MMP14 (BioGRID) [PMID 33961781]; MRPL38 (IntAct/BioGRID) [PMID 28514442, 33961781]; MRPS27 (BioGRID) [PMID 26186194]; NEK2 (BioGRID) [PMID 29863498]; NPAP1 (BioGRID) [PMID 33961781]; NPM1 (BioGRID) [PMID 30532072]; NPSR1 (BioGRID) [PMID 33961781]; OAZ3 (IntAct/BioGRID) [PMID 28514442, 33961781]; OR51E2 (IntAct/BioGRID) [PMID 26186194, 28514442, 33961781]; OTULIN (BioGRID) [PMID 26186194].
LRRC15 interacts with P2RY8 (IntAct/BioGRID) [PMID 26186194, 28514442, 33961781]; PEMT (BioGRID) [PMID 33961781]; PFN2 (BioGRID) [PMID 33961781]; PLD5 (BioGRID) [PMID 33961781]; PLPP6 (BioGRID) [PMID 33961781]; PML (BioGRID) [PMID 30532072]; PMM1 (BioGRID) [PMID 26186194]; PNMA2 (BioGRID) [PMID 33961781]; POLG2 (BioGRID) [PMID 33961781]; POLR2J (BioGRID) [PMID 33961781]; POPDC2 (IntAct/BioGRID) [PMID 28514442]; PRPF8 (BioGRID) [PMID 28515276]; PRR4 (BioGRID) [PMID 33961781]; PSMD7 (IntAct/BioGRID) [PMID 26186194, 28514442, 33961781]; PTDSS1 (BioGRID) [PMID 33961781]; PYHIN1 (IntAct/BioGRID) [PMID 26186194, 28514442, 33961781]; RAB11B (IntAct/BioGRID) [PMID 26186194, 28514442]; RAB11FIP4 (IntAct/BioGRID) [PMID 28514442]; RAB39B (BioGRID) [PMID 33961781]; RAB40AL (IntAct/BioGRID) [PMID 26186194, 28514442, 33961781]; RARA (BioGRID) [PMID 30532072]; RDH13 (BioGRID) [PMID 33961781]; RGR (BioGRID) [PMID 33961781]; RPN2 (IntAct/BioGRID) [PMID 28514442, 33961781]; RPS6KB2 (BioGRID) [PMID 25324306].
LRRC15 interacts with RUFY2 (BioGRID) [PMID 33961781]; RYK (BioGRID) [PMID 33961781]; SCG5 (BioGRID) [PMID 33961781]; SETD3 (BioGRID) [PMID 33961781]; SETDB2 (IntAct/BioGRID) [PMID 28514442]; SGIP1 (BioGRID) [PMID 33961781]; SGO2 (IntAct/BioGRID) [PMID 26186194, 28514442, 33961781]; SLC26A1 (BioGRID) [PMID 33961781]; SLC27A6 (IntAct/BioGRID) [PMID 28514442, 33961781]; SLC6A20 (BioGRID) [PMID 33961781]; SMARCD1 (IntAct/BioGRID) [PMID 26186194, 28514442, 33961781]; SPANXC (BioGRID) [PMID 33961781]; SPTLC3 (BioGRID) [PMID 33961781]; SRFBP1 (BioGRID) [PMID 33961781]; SRMS (BioGRID) [PMID 33961781]; SRSF10 (BioGRID) [PMID 33961781]; SYP (BioGRID) [PMID 33961781]; SYT16 (IntAct/BioGRID) [PMID 28514442, 33961781]; TARDBP (BioGRID) [PMID 20020773]; TBC1D14 (IntAct/BioGRID) [PMID 28514442, 33961781]; TCAF2 (BioGRID) [PMID 33961781]; TEX35 (IntAct/BioGRID) [PMID 26186194, 28514442, 33961781]; TFG (IntAct/BioGRID) [PMID 26186194, 28514442, 33961781]; THNSL1 (BioGRID) [PMID 33961781]; TMEM35B (BioGRID) [PMID 33961781].
LRRC15 interacts with TMTC4 (BioGRID) [PMID 33961781]; TNFSF13 (BioGRID) [PMID 33961781]; TSPYL6 (IntAct/BioGRID) [PMID 24981860]; USP1 (IntAct/BioGRID) [PMID 28514442, 33961781]; USP15 (IntAct/BioGRID) [PMID 19615732]; USP6NL (BioGRID) [PMID 33961781]; VCP (BioGRID) [PMID 35562734]; VIPR2 (BioGRID) [PMID 33961781]; VOPP1 (BioGRID) [PMID 33961781]; YIF1B (BioGRID) [PMID 33961781]; ZMAT4 (IntAct/BioGRID) [PMID 28514442]; ZNF597 (BioGRID) [PMID 33961781].